Organism: Danio rerio
Source: Alliance of Genome Resources disease annotations
Evidence codes: IEA electronic annotation

Associated genes (1):
- ada (adenosine deaminase): marker via orthology, IEA based on Ada (Rno)

Disease: sporotrichosis
A primary systemic mycosis that results in a systemic fungal infection, has material basis in Sporothrix schenckii in animals and humans and results in formation of red papule at the site of inoculation.
Identifier: DOID:14484
Synonyms: sporotrichoses
Parent terms: is a primary systemic mycosis; is a dermatomycosis
